Organism: Homo sapiens
Source: miEAA, GO Annotations indirect mature

microRNAs (258):
hsa-miR-3616-3p, hsa-miR-145-3p, hsa-miR-130b-3p, hsa-miR-6772-3p, hsa-miR-4434, hsa-miR-1252-5p, hsa-miR-302e, hsa-miR-193b-3p, hsa-miR-548c-5p, hsa-miR-4524a-3p, hsa-miR-3973, hsa-miR-324-3p, hsa-miR-6760-5p, hsa-miR-548c-3p, hsa-miR-6505-5p, hsa-miR-483-3p, hsa-miR-4668-3p, hsa-miR-1199-5p, hsa-miR-711, hsa-miR-548au-5p, hsa-miR-154-5p, hsa-miR-301a-3p, hsa-miR-548ae-5p, hsa-miR-6133, hsa-miR-302a-3p,
hsa-miR-765, hsa-miR-125a-3p, hsa-miR-613, hsa-miR-340-3p, hsa-miR-3200-5p, hsa-miR-372-3p, hsa-miR-1200, hsa-miR-6129, hsa-miR-302d-3p, hsa-miR-302c-3p, hsa-miR-449b-5p, hsa-miR-559, hsa-miR-646, hsa-miR-454-3p, hsa-miR-545-3p, hsa-miR-519a-3p, hsa-miR-548i, hsa-miR-503-5p, hsa-miR-98-5p, hsa-miR-106a-3p, hsa-miR-548o-5p, hsa-miR-4303, hsa-miR-302b-3p, hsa-miR-203a-5p, hsa-miR-196a-5p,
hsa-miR-424-5p, hsa-miR-25-3p, hsa-miR-122-5p, hsa-miR-548aw, hsa-miR-4644, hsa-miR-6805-3p, hsa-miR-520c-3p, hsa-miR-15a-5p, hsa-miR-3613-3p, hsa-miR-548x-5p, hsa-miR-548ad-5p, hsa-miR-5692b, hsa-miR-4709-3p, hsa-miR-2114-3p, hsa-miR-4524b-5p, hsa-miR-519c-3p, hsa-miR-15b-5p, hsa-miR-610, hsa-miR-29b-3p, hsa-miR-423-5p, hsa-miR-1249-5p, hsa-miR-1-3p, hsa-miR-29c-3p, hsa-miR-8083, hsa-miR-4436a,
hsa-miR-541-5p, hsa-miR-6859-5p, hsa-miR-877-3p, hsa-miR-4668-5p, hsa-miR-4275, hsa-miR-3622b-5p, hsa-miR-96-5p, hsa-miR-505-3p, hsa-miR-3135b, hsa-miR-497-5p, hsa-miR-6501-5p, hsa-miR-3134, hsa-miR-8063, hsa-miR-4695-3p, hsa-miR-1228-3p, hsa-miR-6821-3p, hsa-miR-335-5p, hsa-miR-4306, hsa-miR-4795-5p, hsa-miR-34b-5p, hsa-miR-6797-5p, hsa-miR-378a-5p, hsa-miR-5691, hsa-miR-16-5p, hsa-miR-6838-5p,
hsa-miR-603, hsa-miR-1-5p, hsa-miR-6792-5p, hsa-miR-6864-3p, hsa-miR-1471, hsa-miR-6868-3p, hsa-miR-520e-3p, hsa-miR-5000-3p, hsa-miR-3125, hsa-miR-2392, hsa-miR-539-5p, hsa-miR-548aq-5p, hsa-miR-548h-5p, hsa-miR-30c-5p, hsa-miR-7849-3p, hsa-miR-17-5p, hsa-miR-3672, hsa-miR-20a-5p, hsa-miR-8064, hsa-miR-548ay-5p, hsa-miR-6891-5p, hsa-miR-1255b-5p, hsa-miR-3137, hsa-miR-431-5p, hsa-miR-26b-5p,
hsa-miR-6751-3p, hsa-miR-3652, hsa-miR-640, hsa-miR-34a-5p, hsa-miR-6878-3p, hsa-let-7a-3p, hsa-miR-3714, hsa-miR-4503, hsa-miR-5692c, hsa-miR-548f-5p, hsa-miR-6828-5p, hsa-miR-3916, hsa-miR-506-3p, hsa-miR-520a-3p, hsa-miR-548a-5p, hsa-miR-656-3p, hsa-miR-520b-3p, hsa-miR-340-5p, hsa-miR-1297, hsa-miR-373-3p, hsa-miR-155-5p, hsa-miR-146a-5p, hsa-miR-548y, hsa-miR-4524a-5p, hsa-miR-206,
hsa-miR-3074-5p, hsa-miR-548bb-5p, hsa-miR-4284, hsa-miR-378a-3p, hsa-miR-548as-5p, hsa-miR-548ab, hsa-miR-548ar-5p, hsa-miR-185-5p, hsa-miR-145-5p, hsa-miR-3194-3p, hsa-miR-3910, hsa-let-7a-5p, hsa-miR-3976, hsa-miR-665, hsa-miR-1255a, hsa-miR-6127, hsa-miR-5703, hsa-miR-519b-3p, hsa-miR-1277-5p, hsa-miR-449a, hsa-miR-382-5p, hsa-miR-106b-5p, hsa-miR-4779, hsa-miR-19a-3p, hsa-miR-34c-5p,
hsa-let-7b-5p, hsa-miR-198, hsa-miR-548am-5p, hsa-miR-320a-3p, hsa-miR-216b-5p, hsa-miR-6790-3p, hsa-miR-6823-3p, hsa-miR-24-3p, hsa-miR-877-5p, hsa-miR-216a-5p, hsa-miR-548ak, hsa-miR-1237-3p, hsa-miR-545-5p, hsa-miR-616-3p, hsa-miR-33a-3p, hsa-miR-3163, hsa-miR-192-3p, hsa-miR-6770-5p, hsa-miR-2682-3p, hsa-miR-615-3p, hsa-miR-890, hsa-miR-195-5p, hsa-miR-548ap-5p, hsa-miR-1263, hsa-miR-3173-3p,
hsa-miR-138-1-3p, hsa-miR-764, hsa-miR-663b, hsa-miR-744-3p, hsa-miR-513b-3p, hsa-miR-4638-5p, hsa-miR-5197-5p, hsa-miR-6781-3p, hsa-miR-504-3p, hsa-miR-5192, hsa-miR-6765-3p, hsa-miR-29a-3p, hsa-miR-1307-3p, hsa-miR-4295, hsa-miR-6744-5p, hsa-miR-548w, hsa-miR-20b-3p, hsa-miR-548d-5p, hsa-miR-486-5p, hsa-miR-3666, hsa-miR-4430, hsa-miR-342-3p, hsa-miR-7152-5p, hsa-miR-548g-5p, hsa-miR-191-5p,
hsa-miR-548b-5p, hsa-miR-4465, hsa-miR-1248, hsa-miR-6827-3p, hsa-miR-766-3p, hsa-miR-19b-3p, hsa-miR-6130, hsa-miR-6741-3p, hsa-miR-6730-3p, hsa-miR-3934-5p, hsa-miR-6878-5p, hsa-miR-4423-5p, hsa-miR-548j-5p, hsa-miR-182-5p, hsa-miR-1306-3p, hsa-miR-520d-3p, hsa-miR-16-1-3p, hsa-miR-5692a, hsa-miR-4510, hsa-miR-4428, hsa-miR-6847-5p, hsa-miR-124-3p, hsa-miR-34b-3p, hsa-miR-1267, hsa-miR-1468-3p,
hsa-miR-26a-5p, hsa-miR-4521, hsa-miR-367-5p, hsa-miR-130a-3p, hsa-miR-5697, hsa-miR-548aj-5p, hsa-miR-4516, hsa-miR-301b-3p

microRNA set: cyclin D2-CDK4 complex (GO:0097129)
